Disease: transverse myelitis
Species: Xenopus laevis
Database: Alliance of Genome Resources disease annotations
Description: A myelitis that is characterized by a band-like sensation across the trunk of the body, with sensory changes below.
Identifier: DOID:0080743
Synonyms: acute transverse myelitis; Demyelinative Myelitis; Necrotizing Myelitis; Paraneoplastic Myelitis; Postinfectious Myelitis; Postvaccinal Myelitis
Parent terms: is a myelitis; is a Nervous System Paraneoplastic Syndromes; is a Demyelinating Autoimmune Diseases, CNS
Child terms with annotated genes: neuromyelitis optica (13)
Evidence codes: IEA electronic annotation

Associated genes (4):
- il6.L (interleukin 6 L homeolog): marker via orthology, IEA based on IL6 (Hsa)
- aqp4.S (aquaporin 4 S homeolog): implicated via orthology, IEA based on AQP4 (Hsa)
- il6.S (interleukin 6 S homeolog): marker via orthology, IEA based on IL6 (Hsa)
- aqp4.L (aquaporin 4 L homeolog): implicated via orthology, IEA based on AQP4 (Hsa)

Further genes annotated to more specific terms (9):
nefl.S, nefl.L, nefh.S, mmp9.2.S, chit1.S, nefh.L, chia.S, mmp9.S, mmp9.2.L
